# response to oxygen levels

Organism: Sus scrofa
Source: Gene Ontology annotations
Aspect: biological process
Evidence codes: IBA biological aspect of ancestor

Any process that results in a change in state or activity of a cell or an organism (in terms of movement, secretion, enzyme production, gene expression, etc.) as a result of a stimulus reflecting the presence, absence, or concentration of oxygen.

Genes annotated directly (1):
- LOC100625149 (guanylate cyclase soluble subunit beta-2): involved in, IBA

Further genes annotated to more specific terms (94):
ADA ADAM17 ADAM8 ALAS2 ALKBH5 ANG ANGPT4 AQP1 ARNT ASCL2 ATF2 ATP6V0A2 ATP6V0D1 ATP6V1A ATP6V1G1 BAD BBC3 BNIP3 CBFA2T3 CD24 CHRNA4 CHRNB2 CIAO3 CPEB2 CXCR4
DDIT4 DPP4 EGLN1 EGLN3 EGR1 EP300 EPAS1 FABP1 FAM162A FAS FMN2 FOXO1 GATA6 HIF1A HIF3A HMOX2 HP1BP3 ITPR1 ITPR2 KLHL17 LIMD1 LONP1 LOXL2 MDM2 MMP2
MT3 MTOR MYC MYOCD NDRG1 NFE2L2 NGB NKX3-1 NOP53 NOTCH1 NPPC OPRD1 P4HB PDK3 PGF PGK1 PINK1 PLOD2 PML PRL PTGIS PTGS2 RGCC RYR1 SFRP1
SIRT2 SLC8A3 SMAD4 SRF TERT TGFB1 TGFB2 TGFB3 TH TIGAR TWIST1 UBQLN1 UCP2 VEGFA VEGFB VEGFC VEGFD VMA12 WTIP

Identifier: GO:0070482
Parent terms: is a response to abiotic stimulus
Child terms with annotated genes: detection of oxygen (1); response to decreased oxygen levels (87); response to increased oxygen levels (7); cellular response to oxygen levels (52)
